GO term: long-chain fatty acid binding
Species: Gallus gallus
Database: Gene Ontology annotations
Description: Binding to a long-chain fatty acid. A long-chain fatty acid has an aliphatic tail containing 13 to 22 carbons.
Identifier: GO:0036041
Synonyms: long chain fatty acid binding
Parent terms: is a fatty acid binding
Child terms with annotated genes: icosatetraenoic acid binding (2); oleic acid binding (2); linoleic acid binding (1); stearic acid binding (1)
Aspect: molecular function
Evidence codes: IBA biological aspect of ancestor; IEA electronic annotation

Genes annotated directly (5):
- FABP: enables, IBA
- PRR7 (proline rich 7, synaptic): enables, IEA
- FABP2 (fatty acid binding protein 2): enables, IBA; IEA
- FABP3 (fatty acid binding protein 3): enables, IBA
- FABP4 (fatty acid binding protein 4): enables, IEA

Further genes annotated to more specific terms (3):
- SCP2 (sterol carrier protein 2)
- TMEM175 (transmembrane protein 175)
- EXFABP (extracellular fatty acid-binding protein)
